RP5-1092A3.4
Homo sapiens, miEAA, NPInter mature

microRNAs (8):
- hsa-miR-186-3p
- hsa-miR-190b-5p
- hsa-miR-204-3p
- hsa-miR-211-3p
- hsa-miR-340-5p
- hsa-miR-409-5p
- hsa-miR-6866-3p
- hsa-miR-7-2-3p
